Organism: Rattus norvegicus
Source: Gene Ontology annotations
Aspect: cellular component
Evidence codes: IEA electronic annotation; ISO sequence orthology; ISS sequence or structural similarity

Genes annotated directly (5):
- Gins1 (GINS complex subunit 1): part of, ISO
- Gins4 (GINS complex subunit 4): part of, ISS; ISO
- Mcm4 (minichromosome maintenance complex component 4): part of, ISO
- Mcm6 (minichromosome maintenance complex component 6): part of, ISS; ISO
- Mcm7 (minichromosome maintenance complex component 7): part of, ISO

Genes annotated directly: part of, IEA; ISO (6):
- Cdc45 (cell division cycle 45)
- Gins2 (GINS complex subunit 2)
- Gins3 (GINS complex subunit 3)
- Mcm2 (minichromosome maintenance complex component 2)
- Mcm3 (minichromosome maintenance complex component 3)
- Mcm5 (minichromosome maintenance complex component 5)

GO term: CMG complex
A protein complex that contains the GINS complex, Cdc45p, and the heterohexameric MCM complex, and that is involved in unwinding DNA during replication.
Identifier: GO:0071162
Synonyms: unwindosome
Parent terms: is a DNA replication preinitiation complex; part of nuclear chromosome
